Organism: Danio rerio
Source: Alliance of Genome Resources disease annotations
Evidence codes: IEA electronic annotation

Associated genes (1):
- neb (nebulin): implicated via orthology, IEA based on NEB (Hsa)

Disease: arthrogryposis multiplex congenita-6
An arthrogryposis multiplex congenita characterized by congenital joint contractures, dysmorphic facial features, distal skeletal anomalies with clenched hands and clubfeet, and edema with fetal hydrops and that has material basis in homozygous or compound heterozygous mutation in the NEB gene on chromosome 2q23.
Identifier: DOID:0070336
Synonyms: AMC6
Parent terms: is a arthrogryposis multiplex congenita
